Organism: Homo sapiens
Source: Enrichr library Rummagene transcription factors
Set type: gene sets mined from supplementary tables of open-access papers
Resource: https://rummagene.com/

Genes (826):
SLC13A1, MORF4L1, AR, SPHK1, SUMO2, BMP6, FGF2, LEP, BATF2, PKNOX1, VCAN, DAB2IP, SP2, SPP1, BRD1, ACOX1, AREG, GADD45A, POR, STUB1, ZNF536, PCLAF, FBXW7, KHDRBS1, MED13,
SIN3B, DDX5, TGFBR1, HTR2B, SUMO3, CDK12, TRIM54, FUT8, NANOGP8, PTH, PDX1, TAF1L, FGF4, CREB1, EIF3E, APBB1, SAC3D1, CEBPB, ZYX, SP1, MBTPS1, MAPK7, HMGA1, ATF2, ADRA1A,
PBRM1, FGF10, SHH, IRS1, TNF, RPS6KA5, RETN, LOXL1, CTSV, PIN1, FDFT1, ETS1, MAX, DDX17, HSF1, PPARA, ZNF451, RNF187, BAG1, MCM7, PPARGC1B, INSIG2, SMARCA1, DRAM1, WNT16,
SCAP, RLIM, NEUROG1, CCND1, ACTB, HIF1A, SMAD7, ITGA5, SLC29A1, TTN, TERT, SMAD2, CCNI, MPZ, NFYA, JMJD1C, PLK3, POMC, MAPK9, GFI1, RSL1D1, BCL2L1, FOXD3, ST8SIA1, ATXN7,
DACH1, GLI3, JAM2, TNFRSF8, COMMD3-BMI1, TFPI, CSF1R, NRAS, FA2H, NPC1, TRB, LRPAP1, PCDH11Y, TGFB2, GFPT1, CSF1, FGF8, TAF4, FGFR4, TCF4, RASSF5, EGR2, EGR1, SRRM1, USF1,
PTGER2, EIF4E, FOXP3, CST5, DPP3, MYB, ANXA2, FGFR1, RB1CC1, FOXK2, TFDP2, RELA, SETBP1, PFKP, HOXD10, NCF1C, PTPRR, PRKCD, FOXO4, ADA, RUNX2, GNB1, APBB3, KLF2, E2F6,
INSIG1, SMYD1, PDGFB, PCM1, EOMES, ITGAV, HDAC4, CXCR4, TBXT, PCYT1A, NFYB, TP73, STRAP, NBN, YBX3, NR5A2, NLRP3, ROR2, F2R, IL4, RAG2, LRRC4, NLRP9, IL1B, CCN2,
NCOA3, GDF2, DIABLO, HELLS, TEAD2, KDM5B, KLF4, FREM1, DPP4, MAPT, ALDH1A2, F7, EMP2, PML, DYNLRB1, NELFA, DNMT1, ADRB3, RPS6KB1, TRIB1, CCL5, SLC2A12, TRBC1, PROC, ESR2,
CDKL2, TFAP2A, MYCN, TMPRSS4, PRDM16, HTT, ZBTB5, APOE, ECSCR, DCN, EHF, SERPIND1, NME1, PTGS2, CHADL, ATF1, SEMA7A, EPHB1, CLK1, SMAD3, TIMP1, MDM2, SDC1, FANCC, HAS1,
MORF4L2, SMARCD3, RABL6, IGFBP7, OBP2B, IL2, EEF1A1P5, RDH10, EDN1, CHD4, TAF1, CCL2, RAC2, TRPV4, PDCD4, NPC1L1, MTA2, PDCD1, VHL, ACTG1, NR1H3, THRB, CHEK1, PPM1A, BRD2,
FLT1, FUBP1, HNF1B, ERG, MYOCD, TWIST2, PRTN3, INHBB, TFE3, EPAS1, DNAJC24, EIF3I, FOXD1, EGF, TBX2, ROR1, VEGFA, NGFR, TGFBR2, PDPK1, GCLM, BCAR1, CBX4, PRKG1, ARRB1,
CDKN2B, DPH2, UBA2, RNF7, RRP1B, MAT1A, CLDN7, INSR, CNR1, RBL2, ABLIM1, CDKN1B, NUP155, ITGB1, SNAI1, SRY, BRCA1, MYBL2, MAGED1, BDNF, ACACB, TOP1, LIN28A, ZBTB8A, ZBED6,
CFTR, MEF2C, CAMK4, RCE1, TGFA, DYRK1A, ACVR2B, WNT3A, CCN5, ETS2, MEN1, FOXO3, DMAP1, STK11, FOSB, KRAS, JADE1, TRIM29, MITF, TP63, ACKR3, HNF4A, PTK2, CYP51A1, ARHGDIG,
IFNAR1, ELOVL2, PNN, RBL1, TBP, CD99, E2F8, THRA, CHUK, NDUFA13, DUSP1, HOXD3, MTPN, NRG1, ITGB3, FGFR2, MFSD2A, NUDT21, TFRC, OTX2, PARP1, NR0B2, S100A4, SPARC, BARX2,
MAZ, MAP3K1, EFNA2, ONECUT1, CHRM3, PRDX6, EHD4, OGA, KDM1A, CAV1, PRR13, TPM1, AGRN, FOSL1, HEY1, EFEMP2, NAB2, GNL2, IPO9, CEBPA, HOXB5, DICER1, GATA4, YAP1, ADRA1D,
PTHLH, IGF2, MAPK14, ARMC10, CTH, REL, GNB2, CACNA1C, ELAVL1, CALCA, MYOC, DLC1, USP1, NFYC, TRRAP, GFAP, RUVBL2, RHOJ, RALA, AURKB, CKS2, CCNE1, ERN1, TFDP3, CIP2A,
ITGA3, ERBIN, PRCC, DSC2, CUX1, MEF2D, ADAM9, SLC2A1, FXN, NRTN, ATP7B, CLU, DNASE1L3, PRDM14, CDK3, SCARB1, BMI1, PAXIP1, DCX, ELK1, SYF2, CDKN1A, CDKN2A, LMNB1, IL3,
CD44, ADCYAP1, NANOGP1, HOXC8, ROCK2, JUND, ERBB4, MOS, ANGPT2, MBD2, PDGFRA, ABLIM2, COLQ, VTN, FOSL2, FANK1, MAP2K7, TFAP4, CPE, LUM, PAX3, PRKCE, IFNB1, RAB22A, NAP1L1,
CHI3L1, AGA, NREP, DAB2, MAP2K2, NCF1B, CCN1, NT5E, FGF1, MED15, CDK4, PDPN, PRL, SMARCB1, CDT1, YY1, ARNT, SPTAN1, OSM, HDAC3, PGR, LRAT, EP400, E2F1, CLOCK,
SIX5, RAB27A, ENG, FXYD1, CTSL, BMPR1A, ANXA2P2, MED1, RPS6KA4, AMBP, MXD1, ZFYVE16, EFNA1, CDCA7L, ABL1, OSMR, F2RL1, MAPK15, IFNG, HDAC1, ATM, GCLC, KLF5, SOX2, CRABP1,
GDF15, CCNK, SOAT1, NFIL3, TYMS, S100A6, CCND3, KLB, ACVRL1, ACACA, ATP1A1, CD24, CKS1B, GDF5, CCNA2, S1PR3, HES1, IL15, RB1, SERPINA3, PRMT6, AKT1, DHX8, IL6, LCAT,
EPN3, ACVR1C, CINP, IL5, N4BP1, LIN9, TNNC1, FOXO1, PRKAA1, SREBF2, SIRT6, MAPK11, MAP2K4, SSRP1, HAS2, JPH2, ACVR1, FOLR1, DBI, CYP1A1, PIK3CA, CAV2, CBX3, INS, KLK4,
FGF21, COL4A2, GRID2, ETV5, ACTL6A, ZAP70, H2AZ1, KDM4C, SMOC2, SERPINB2, NPPB, L1CAM, S100A10, TRIM25, CTNNB1, MMP2, TEAD4, LCOR, RNF20, ESR1, BRCA2, DCAF1, PRKAA2, FMR1, HSPA5,
PPP1R13L, GDF10, TWIST1, BMP7, WWTR1, NRIP1, EIF4G2, ERBB2, MAP2K1, MRTFB, E2F5, HGF, IL1A, WNT1, EPO, SP3, CAT, EFNA3, EEF1A1, ZFP36, EFNA5, ATF4, SREBF1, ZMIZ2, STAT4,
ATIC, H2AX, USP22, TGFB1I1, ADIPOQ, POLG, SMARCA4, PLAG1, TNFSF13, FBN1, FN1, SMO, NFE2L3, GNA15, KIF26B, COP1, S100A1, TGFB1, SPZ1, RAF1, RANBP9, MET, RBPJ, PARP2, POLDIP2,
DRD1, ALKBH5, NGF, STAT3, PLAU, PTEN, PEX5L, NAA15, PDPK2P, NTF3, SRC, IKBKB, RET, LCN2, INHBE, TOB1, MAPK3, IGFBP5, COL18A1, E2F7, FGF7, KDR, GLI1, HTR7, TFDP1,
MGAT3, APC, ZBTB17, NYX, MACROH2A1, NANOG, ITGB8, RGS2, CSN2, TRBC2, FAS, E2F4, FAT1, TDO2, RTN4, SNAI2, TCF3, UBE2E1, SYVN1, FANCD2, C1QA, KDM4A, RASSF10, HDAC6, ERBB3,
CXXC1, AGT, F2, FGF19, FGF18, E2F2, SRF, TCOF1, NFKB1, POLA2, SUZ12, LIF, GATA1, WT1, RASSF1, AATF, CXCL12, ANXA5, ATF3, EP300, CASP8, HRAS, NR4A1, SMARCA2, CDH1,
APP, ATR, SQSTM1, TIAM1, FBXL12, E2F3, MAPK1, BMP4, KLF6, NCF1, IRF4, MYF5, ABLIM3, UBN1, ABCA1, CYBA, SOX11, S1PR2, FOXA1, PEBP1, MCL1, IGF1R, CDK2, CREBBP, SUV39H1,
SKP2, TP53, ADAM12, NELFCD, ACLY, BNIP3L, KRT1, CLK4, IGF1, MYOD1, ZBTB33, HDAC2, WDR1, PIAS1, BRD4, CYP7A1, FOXM1, NR3C2, PPARG, MKNK1, ING3, SNW1, SIRT2, TSG101, GNRH1,
EBF4, CLIP1, TFAP2C, PDE1A, NFKBIA, LCK, GRP, TAL1, BAG6, MMP1, PPP1R3A, CDK1, SPDEF, CELF1, JUNB, PCDH11X, SUPT16H, IPMK, TASP1, RNF139, CREM, HIC1, MLX, MTOR, MUC1,
CSF2, OBP2A, BMP2, PTGES, BGN, CHKA, TSC2, EEF2K, KITLG, NR1H2, FKBPL, NUPR1, EWSR1, ESRP1, FOS, SPI1, LPIN1, EGFR, EFNA4, IL13, KAT5, NR3C1, AURKAIP1, TNFSF11, ZBTB7C,
THPO, CD40LG, RARA, JUN, CLEC11A, FGF3, THRSP, MAPK8, AHR, LDLR, SYNPO, SHC1, HAND2, BIRC5, CTNNBIP1, PRDM1, PIAS2, SKIL, FAM3B, TGFB3, HYAL1, NELFE, LEPR, TREM1, IL31,
SETD2

Gene set: PMC8482521-mmc10.xlsx-Upstreme Regulators 48 Hr MLR-Unnamed 0 NR3C2
Study: PMC8482521
